Organism: Homo sapiens
Source: Harmonizome
Sets of genes/proteins extracted from pathway figures in research publications using optical character recognition, updated for 2024

## PMC3022188__F1
Rationale for dual treatment targeting the IGF-1R signaling pathway in RMS (Pathway Figure Optical Character Recognition, )
Genes: IGF1R, IRS1, MTOR

## PMC2802426__F1
Molecular mechanisms that regulate ionotropic glutamate receptor distribution during hippocampal mGluR-LTD induction and expression (Pathway Figure Optical Character Recognition, )
Genes: ARC, MAP1B, PSD

## PMC3096494__F1
Regulation of Interleukin-10 Gene Expression in Macrophages Engulfing Apoptotic Cells (Pathway Figure Optical Character Recognition, )
Genes: CD14, MEIS1, PBX1, SP1, TLR4

## PMC3173800__F2
Two major pathways to caspase activation in vertebrates: the death receptor or extrinsic pathway, engaged by the indicated members of the TNF receptor family on the cell surface, and the Bcl-2-regulated mitochondrial or intrinsic pathway (Pathway Figure Optical Character Recognition, )
Genes: BAX, FADD, TRADD, XIAP

## PMC2708980__F8
Proposed signaling pathway (Pathway Figure Optical Character Recognition, )
Genes: BAX, BCL2, RASGRP1, RASGRP3

## PMC3157425__F4
Apoptosis Induced by Piroxicam plus Cisplatin Combined Treatment Is Triggered by p21 in Mesothelioma (Pathway Figure Optical Character Recognition, )
Genes: BUB1, CDKN3, FOXM1, LGALS3BP, RACGAP1

## PMC316921__F6
Wnt signaling in the early C. elegans embryo (Pathway Figure Optical Character Recognition, )
Genes: APC, POP1

## PMC3180262__F8
Hypothetical molecular signaling pathways of the expression of p27 by which moderate increase in the concentration of D-(+)-glucose down-regulates and deficiency of D-(+)-glucose or L-leucine up-regulates the expression of p27 (Pathway Figure Optical Character Recognition, )
Genes: EEF2K, SIRT3, TSC1, TSC2

## PMC3246422__F10
PP-associated modulation of inflammatory chemokine production and repair-related processes in keratinocytes through EGFR system (Pathway Figure Optical Character Recognition, )
Genes: EGFR, IFNG, RHO, STAT3, TGFA

## PMC2866107__F5
Current Status of Xenotransplantation and Prospects for Clinical Application (Pathway Figure Optical Character Recognition, )
Genes: APC, TF, TFPI, VWF

## PMC3092522__F1
HER2-amplified breast cancer: mechanisms of trastuzumab resistance and novel targeted therapies (Pathway Figure Optical Character Recognition, )
Genes: IGF1R, MTOR, PTEN

## PMC3221743__F5
Working model describing how in HIV+ macrophages constitutively activated PI3K elicits blunting of lipid A-induced increases in TNFA release through sustained mTOR activation (Pathway Figure Optical Character Recognition, )
Genes: MTOR, MYD88, TLR4

## PMC3188704__F1
Regulation of cell migration by signaling endosomes (Pathway Figure Optical Character Recognition, )
Genes: ARF6, CDC42, EGFR, RHO, SRC, TIAM1

## PMC2905406__F10
Illustration of GDNF signaling disruption by coated silver nanoparticles (Pathway Figure Optical Character Recognition, )
Genes: FYN, GDNF, PI3, RET

## PMC3008616__F1
EGFR pathway and its main downstream effectors (top) (Pathway Figure Optical Character Recognition, )
Genes: BRAF, EGFR, KRAS, PTEN

## PMC2737901__F1
Putative biosynthetic pathway of PUFAs in Mortierella alpina 1S-4 (Pathway Figure Optical Character Recognition, )
Genes: COCH, EDA, GLA

## PMC2713571__F1
Proposed cuticle pigmentation and sclerotization metabolic pathway in T (Pathway Figure Optical Character Recognition, )
Genes: CP, DDC, TH

## PMC2714639__F6
MT1-MMP expression in first trimester trophoblasts is stimulated by insulin, IGF1 and IGF2 by different signalling pathways (Pathway Figure Optical Character Recognition, )
Genes: IGF1, IGF1R, IGF2

## PMC2949081__F1
Summary of the RAS incorporating the Ang peptide family and physiological effects mediated via ATR subtypes (Pathway Figure Optical Character Recognition, )
Genes: ACE, ACE2, AMBN, ATR

## PMC2706143__F3
Endoplasmic Reticulum and the Unfolded Protein Response (Pathway Figure Optical Character Recognition, )
Genes: ATF4, ATF6, CASP12, CASP3, CASP9, TRAF2

## PMC3241422__F10
Control of Rho1 activity through the cell cycle (Pathway Figure Optical Character Recognition, )
Genes: LRG1, MID2, ROM1

## PMC3164695__F7
The Evolutionarily Conserved Longevity Determinants HCF-1 and SIR-2.1/SIRT1 Collaborate to Regulate DAF-16/FOXO (Pathway Figure Optical Character Recognition, )
Genes: GADD45A, IGFBP1, SIRT1

## PMC3101816__F1
The central role of cIAP1 in NFKB signalling and programmed cell death (Pathway Figure Optical Character Recognition, )
Genes: CAP2, FADD, TRADD, TRAF2

## PMC2972271__F5
The metabolite NAD+ oscillates in a circadian manner (Pathway Figure Optical Character Recognition, )
Genes: BMAL1, CLOCK, NAMPT, SIRT1

## PMC3022513__F1
Physiological regulation of the mTOR signaling pathway (Pathway Figure Optical Character Recognition, )
Genes: CTNNB1, EIF4E, MTOR, PTEN, RHEB, TSC2

## PMC2707271__F5
Proposed mechanism for MAP4K3 cell death signaling (Pathway Figure Optical Character Recognition, )
Genes: BAD, BAX, EIF4B, MAP4K3

## PMC3058986__F8
Possible role of RACK1 in VEGF/Flt1-induced cell migration (Pathway Figure Optical Character Recognition, )
Genes: PIGF, RAC1, RACK1, VEGFA, VEGFB

## PMC3154715__F3
Working model of relaxin sustained-vasodilatory response (Pathway Figure Optical Character Recognition, )
Genes: PGF, RXFP1, TIMP2

## PMC3132641__F3
Proposed mechanisms mediating the effect of the (pro)renin receptor (PRR) in metanephric kidney development (Pathway Figure Optical Character Recognition, )
Genes: CTNNB1, EGFR, LRP5, RET, SELL

## PMC2773962__F6
Model of Tbx2 function for the EC formation in the AVC (Pathway Figure Optical Character Recognition, )
Genes: BMP2, BMP4, BMPR1A, HAS2, TBX2, TGFB2


Collection: PFOCR Pathway Figure Associations 2024
